# Nephropathy familial with hyperuricemia

Organism: Homo sapiens
Source: Enrichr library Rare Diseases GeneRIF ARCHS4 Predictions
Set type: genes associated with a disease
Resource: https://www.ncbi.nlm.nih.gov/gene/about-generif

Genes (200):
ABCB11 AC234582.1 ACADSB ACOX2 ACSL1 ACSM2B ACSM5 ACY1 ADGRF1 ADH4 ADH6 AFM AGXT2 AIF1L ALDH1L1 ALDH2 ALDH4A1 ALDH6A1 ANKRD34B ANXA4 APLP2 APOL1 AQP1 AQP2 ARSD
ATP6V0A4 B4GALT1 BBOX1 BCAM BHMT BHMT2 BKGD C2 C4BPA C6 C7 C8A C8B C9 CA12 CCDC198 CD302 CDH16 CEBPD CFB CGN CGNL1 CH507-152C13.3 CLCF1 CLCN5
CLCNKA CLCNKB CLDN19 CLDN7 CLDN8 CLMN CLTRN COBLL1 CRYL1 CSTB CTSH CUBN CXCL16 CYB5A CYP2C8 CYP2E1 CYP4A11 CYP4A22 CYS1 DEFB1 DMGDH DPYS EFHD1 EGF EHHADH
ELF3 ENTPD5 EPS8L2 F11 F9 FGB FGL1 FMO5 FOSL2 FTCD G6PC1 GATM GCKR GGT1 GLYAT GLYATL1 GPRC5C GPX3 HAO2 HGD HNF4A HNMT HOXD8 HP HPN
HSD11B2 IL1B ITIH4 ITM2B KCNJ1 KCNJ16 KIF12 KL KNG1 LCN2 LRG1 MAT1A MBL2 MIOX MST1L MTARC2 MUC15 MUC20 NAT8 NFKBIZ NPHS2 NR1H4 OGDHL PAH PAX2
PAX8 PBLD PCK1 PDZK1 PDZK1IP1 PFKFB3 PGPEP1 PIM3 PKHD1 PLG PLXNB2 PRB1 PRODH2 PROM2 PTGER3 PTH1R RANBP3L RAP1GAP RBM47 RBP5 RGL3 RNASET2 RNF128 SCNN1A SDC4
SERINC2 SERPINA1 SERPINA5 SERPINF2 SERPING1 SGK2 SHMT1 SIM1 SLC12A1 SLC12A3 SLC13A1 SLC13A3 SLC16A12 SLC17A1 SLC17A3 SLC22A12 SLC22A2 SLC22A6 SLC22A8 SLC25A47 SLC27A2 SLC28A1 SLC34A1 SLC3A1 SLC5A12
SLC5A3 SLC60A1 SLC6A12 SLC6A13 SLC9A3 SLCO4C1 ST14 STX11 TFCP2L1 TGOLN2 TINAG TMBIM1 TMC4 TMEM139 TMEM213 TMEM37 TMEM52B TMEM72 TMT1A UGT1A9 UGT2B7 UGT3A1 UMOD VAV3 WDR72
